GO term: rRNA small subunit aminocarboxypropyltransferase activity
Species: Mus musculus
Database: Gene Ontology annotations
Description: Catalysis of the reaction: N1-methylpseudouridine in small subunit rRNA + S-adenosyl-L-methionine = H+ + N1-methyl-N3-[(3S)-3-amino-3-carboxypropyl]pseudouridine in small subunit rRNA + S-methyl-5'-thioadenosine.
Identifier: GO:0106388
Parent terms: is a transferase activity, transferring alkyl or aryl (other than methyl) groups; is a catalytic activity, acting on a rRNA
Aspect: molecular function
Evidence codes: IBA biological aspect of ancestor; IEA electronic annotation; ISO sequence orthology; ISS sequence or structural similarity

Genes annotated directly (1):
- Tsr3 (TSR3 20S rRNA accumulation): enables, IEA; ISS; IBA; ISO
